Relations of Homo sapiens DNM1 in curated interaction databases, through Pathway Commons

DNM1 interacts with ABL1 (IntAct) [PMID 17474147]; ACTA1 (IntAct) [PMID 20935625]; ACTB (BioGRID/HPRD) [PMID 9463375, 16049941, 35831314]; AMIGO1 (BioGRID) [PMID 33961781]; AMPH (IntAct/BioGRID/HPRD) [PMID 9148966, 9280305, 9341169, 9348539, 10542231, 10899172 and 5 more]; ANKRD22 (BioGRID) [PMID 33961781]; AP1B1 (HPRD) [PMID 10931822]; AP2A1 (HPRD) [PMID 10336464]; AP2A2 (HPRD) [PMID 10430869]; APBB1 (HPRD) [PMID 16049941]; APP (IntAct/BioGRID/HPRD) [PMID 16049941]; AQP3 (BioGRID) [PMID 33961781]; ARRB1 (IntAct/BioGRID) [PMID 17620599]; ASB13 (IntAct/BioGRID) [PMID 16169070]; ASCL4 (BioGRID) [PMID 33961781]; AURKB (BioGRID) [PMID 31586073]; B2M (IntAct) [PMID 28169297]; BIN1 (IntAct/BioGRID/HPRD) [PMID 9280305, 16275660]; BSG (BioGRID) [PMID 33961781]; CABIN1 (BioGRID) [PMID 10931822]; CACNG2 (HPRD) [PMID 10931822]; CAV1 (HPRD) [PMID 11956154]; CD70 (BioGRID) [PMID 33961781]; CDK5 (BioGRID/HPRD) [PMID 12855954, 15834155]; CDKAL1 (IntAct/BioGRID) [PMID 28514442].
DNM1 interacts with CEP126 (IntAct/BioGRID/HPRD) [PMID 16169070]; CLIC3 (HPRD) [PMID 11563969]; CLIC4 (HPRD) [PMID 11563969]; CLINT1 (BioGRID) [PMID 12429846]; CLTC (HPRD) [PMID 10336464]; CRYAB (HPRD) [PMID 16049941]; CTBP2 (BioGRID) [PMID 35831314]; CTTN (HPRD) [PMID 12419186]; CYFIP1 (HPRD) [PMID 9463375]; DCAF6 (BioGRID) [PMID 36688959]; DGUOK (IntAct/BioGRID) [PMID 26186194, 28514442, 33961781]; DMAP1 (BioGRID) [PMID 33961781]; DNAAF2 (IntAct/BioGRID) [PMID 26186194, 28514442, 33961781]; DNM2 (IntAct/BioGRID) [PMID 21900206, 33961781, 35271311, 35831314]; DNM3 (IntAct/BioGRID) [PMID 26186194, 28514442, 33961781, 35271311]; DNMBP (BioGRID/HPRD) [PMID 14506234]; DRD2 (BioGRID) [PMID 14709338]; DYRK1A (IntAct/BioGRID) [PMID 11877424, 19722700, 35914814]; EFNA4 (BioGRID) [PMID 33961781]; EPS15 (HPRD) [PMID 11483962]; FANCD2 (BioGRID) [PMID 22863883]; FARS2 (HPRD) [PMID 16169070]; FER (BioGRID) [PMID 9722593]; FNBP1 (IntAct/BioGRID) [PMID 15252009]; FTCD (IntAct) [PMID 35914814].
DNM1 interacts with FTL (BioGRID) [PMID 33961781]; FUT6 (BioGRID) [PMID 15287745]; GFAP (HPRD) [PMID 16049941]; GMPR2 (BioGRID) [PMID 35831314]; GPM6A (BioGRID) [PMID 33961781]; GRB2 (IntAct/BioGRID/HPRD) [PMID 7597091, 8119878, 9009162, 9259551, 9478994, 10206341 and 8 more]; GRIN1 (HPRD) [PMID 10862698]; GRIN2D (HPRD) [PMID 10862698]; GYPA (BioGRID) [PMID 33961781]; HAX1 (IntAct/BioGRID) [PMID 26186194, 28514442, 33961781]; HSP90AA1 (HPRD) [PMID 16049941]; HSPA13 (IntAct) [PMID 35914814]; HSPA8 (BioGRID/HPRD) [PMID 9463375, 16049941, 35831314]; HTT (IntAct) [PMID 17500595]; IQCB1 (IntAct/BioGRID) [PMID 21565611]; IRF2BPL (BioGRID) [PMID 22863883]; IST1 (BioGRID) [PMID 35831314]; ITSN1 (IntAct/BioGRID/HPRD) [PMID 10336464, 10373452, 15834155, 18539136]; KLRC4 (BioGRID) [PMID 33961781]; LASP1 (IntAct) [PMID 22665060]; LRRK2 (IntAct/BioGRID) [PMID 24282027]; LRRN2 (HPRD) [PMID 15252009]; LSM12 (BioGRID) [PMID 35831314]; LYPD6 (IntAct/BioGRID) [PMID 26186194, 28514442, 33961781]; MAP1B (BioGRID) [PMID 35777956].
DNM1 interacts with MAP3K10 (BioGRID) [PMID 9742220]; MAP3K5 (HPRD) [PMID 16049941]; MAPT (IntAct) [PMID 32812023, 35063084]; MBP (HPRD) [PMID 16049941]; MED31 (IntAct/BioGRID/HPRD) [PMID 16169070]; MFSD4A (BioGRID) [PMID 33961781]; MRPL38 (BioGRID) [PMID 33961781]; MYO1E (IntAct) [PMID 17257598]; NCK1 (IntAct/BioGRID/HPRD) [PMID 10206341, 11557983]; NCK2 (BioGRID/HPRD) [PMID 11557983]; NCKAP1 (HPRD) [PMID 9463375]; NCL (BioGRID) [PMID 22863883]; NEFL (HPRD) [PMID 16049941]; NME1 (IntAct/DIP) [PMID 20713695]; NME2 (HPRD) [PMID 11872741]; NOS3 (IntAct/DIP) [PMID 16432212]; NOSTRIN (IntAct) [PMID 16234328]; NPM3 (BioGRID) [PMID 22863883]; NSF (HPRD) [PMID 16049941]; NTRK1 (BioGRID) [PMID 25921289]; NUFIP1 (IntAct/BioGRID) [PMID 26186194, 28514442, 33961781]; PACSIN1 (IntAct/BioGRID/HPRD) [PMID 11082044, 15252009]; PACSIN2 (BioGRID) [PMID 11082044]; PACSIN3 (BioGRID/HPRD) [PMID 11082044]; PARP1 (BioGRID) [PMID 35271311].
DNM1 interacts with PCNT (IntAct) [PMID 35914814]; PFN2 (BioGRID/HPRD) [PMID 9463375, 35831314]; PGAM1 (HPRD) [PMID 16049941]; PIAS1 (BioGRID/HPRD) [PMID 15123615]; PIK3R1 (HPRD) [PMID 11341978]; PIN4 (IntAct/BioGRID/HPRD) [PMID 16169070]; PLCG1 (HPRD) [PMID 15252117]; PLEKHA4 (BioGRID) [PMID 31091453]; PPIA (HPRD) [PMID 16049941]; PRKCA (HPRD) [PMID 10766777]; PRNP (HPRD) [PMID 15146195]; PTK2 (BioGRID) [PMID 7597091]; PTK2B (BioGRID) [PMID 19380485]; RACK1 (HPRD) [PMID 12359736]; ROCK2 (HPRD) [PMID 9463375]; RPE (BioGRID) [PMID 26344197]; SCN2B (IntAct/BioGRID) [PMID 26186194, 28514442, 33961781]; SH3BP4 (BioGRID) [PMID 16325581]; SH3GL1 (IntAct/BioGRID/HPRD) [PMID 9238017, 10542231, 10764144]; SH3GL2 (IntAct/BioGRID/HPRD) [PMID 9341169, 11877424, 15834155]; SH3GL3 (BIND/HPRD) [PMID 9238017, 11894096, 12477732]; SH3KBP1 (BioGRID) [PMID 19531213]; SLC25A13 (HPRD) [PMID 11872741]; SLC39A9 (IntAct/BioGRID) [PMID 28514442, 33961781]; SMC1A (IntAct/BioGRID) [PMID 30021884].
DNM1 interacts with SNAP25 (HPRD) [PMID 10373452]; SNRPA1 (BioGRID) [PMID 22863883]; SNX33 (IntAct/BioGRID) [PMID 18353773, 33961781]; SNX9 (IntAct/BioGRID/HPRD) [PMID 15703209, 16137687, 18353773, 28514442, 33961781, 35271311]; SPG11 (IntAct) [PMID 29949766]; SPTAN1 (HPRD) [PMID 16049941]; SRC (IntAct/BioGRID/HPRD) [PMID 9539797, 9880482, 11956154, 15834155, 19380485]; STXBP1 (HPRD) [PMID 16049941]; SUMO1 (BioGRID) [PMID 15123615]; SYN1 (HPRD) [PMID 9463375]; SYN2 (HPRD) [PMID 9463375]; TBC1D15 (IntAct/BioGRID) [PMID 28514442, 33961781]; TBC1D2 (BioGRID) [PMID 22863883]; TIMM50 (IntAct/HPRD) [PMID 16169070]; TMEM9 (BioGRID) [PMID 33961781]; TMEM9B (IntAct/BioGRID) [PMID 28514442, 33961781]; TRIM67 (BioGRID) [PMID 36215168]; TUBB (HPRD) [PMID 16049941]; TYROBP (BioGRID) [PMID 33961781]; UBASH3A (IntAct/BioGRID) [PMID 17382318, 31659016]; UBE2DNL (IntAct) [PMID 19549727]; UBE2I (BioGRID) [PMID 15123615]; UCHL1 (HPRD) [PMID 16049941]; UNG (HPRD) [PMID 16049941]; USP53 (BioGRID) [PMID 35654790].
DNM1 interacts with YWHAZ (HPRD) [PMID 16049941]; ZBBX (IntAct/BioGRID) [PMID 28514442]; ZFAND3 (BioGRID) [PMID 35831314]; ZNRD2 (BioGRID) [PMID 33961781].
DNM1 is in a complex with ACTB (CORUM) [PMID 9463375]; CYFIP1 (CORUM) [PMID 9463375]; HSPA8 (CORUM) [PMID 9463375]; NCKAP1 (CORUM) [PMID 9463375]; PFN2 (CORUM) [PMID 9463375]; ROCK2 (CORUM) [PMID 9463375]; SYN1 (CORUM) [PMID 9463375]; SYN2 (CORUM) [PMID 9463375].